hur
Homo sapiens, Harmonizome dataset GeneRIF Biological Term Annotations

Set type: biological term
Association: gene-biological term associations from literature-supported statements describing functions of genes
Measurement: association by literature curation

Genes (147):
CARM1, PRKAA2, ELAVL4, CD247, CCNA2, PLA2G4A, SP1, SMN1, MIR494, VAV1, CHEK2, MIR16-1, WNT5A, MAT2A, ZFP36, NUCLEOLIN, MSI1, CELF2, PLAUR, EPAS1, PCBP2, TP63, OCLN, MAT1A, HNRNPA2B1,
SMN2, ADRB2, DAZAP1, TP53, BCL2, WEE1, TOP2A, AR, SMPD1, PCBP1, ATM, HDLBP, CCND1, CDK1, ELAVL1, IGF1R, DENR, ACTBL2, PRKAA1, RAC2, PIK3CG, TNF, HMOX1, CCNE1, IL1B,
DUSP1, CEBPB, BTRC, ERBB2, MAT2B, TLR4, CDKN1A, CELF1, GATA3, VEGFA, MAPK14, FAS, RRM1, KHSRP, CASP8, IL6, CDK5, PTGS2, HDAC6, SLC11A1, CD55, CXCL8, HIF1A, MAP2K2, ATP5F1B,
MIR519C, ATP6V1E1, TNFSF13, TNFAIP3, MIR519A1, PTHLH, YES1, HNRNPA1, MIR331, SOD1, DICER1, THBS1, TGFB1, PRKCD, CASP5, EGR1, CXCR4, AKT1, IL3, MAP2K3, F2RL2, VHL, CSF1R, EPHA2, ACTB,
MAPK9, MIR200C, MIR519B, MIR519A2, MIR200B, PLAU, TUBB3, IL19, SECISBP2, RAC1, ANP32CP, DHX36, THBD, RBM38, EIF2AK2, MIR125A, F2R, CD83, ITGAL, FASLG, UFC1, CRABP2, ATF3, CXCL2, PIN1,
TNPO2, FADD, KPNA2, AHR, SIRT1, CASP3, AGTR1, MIR29A, RNASEL, HNRNPD, F2RL1, PRKAB1, ATR, ILF3, FUS, CXCL1, NFKB1, MYC, ANP32A, VEGFC, TARDBP, TIAL1
